SECRETORY VESICLE
Homo sapiens, Enrichr library COMPARTMENTS Curated 2025

Set type: proteins located in a subcellular compartment
Resource: https://compartments.jensenlab.org/Search

Genes (897):
PRSS37, MAN2B1, KIRREL3, UCMA, TF, CHAMP1, PGM2, CPNE1, EQTN, MPO, ITPR1, SLC17A8, VCP, LEFTY2, FPR1, NME2, CEACAM8, SCG3, ORM2, HSP90AB1, PPBP, APRT, PTX3, ATP6V1G3, IQUB,
CYRIB, ATP6V1G2, TNFRSF1B, SERPINA4, SYTL2, SYT5, LOC112694756, RHOF, RAB14, PPIE, PSMC3, OXT, FUCA2, FERMT3, RAB6A, SLC17A6, MT3, LAMP1, PSMD14, JUP, CEACAM6, RAB3C, ATP11B, AMPH, ACTR10,
LYZ, PROS1, MOXD1, PRSS3, IQGAP2, PADI2, PYGL, VTI1A, TMPRSS4, ATP6AP2, SEMA4C, SDCBP, KIAA1210, AHSG, HRNR, CTSS, SLC44A2, CLCN4, ANO6, KLK4, SLC17A9, SFTPB, THBS2, VAT1, F13A1,
GLIPR1L1, PCYOX1L, CLTA, RARRES2, SYT2, XRCC5, CD44, SYT10, CD63, OSCAR, CTSL, KPNB1, SELENOP, SURF4, PRSS58, PSMD12, NGF, CPPED1, SYPL1, IGF2R, CCT8, RHOA, KLK14, HSPA1B, OLA1,
ACTR1B, SLC30A5, RAB3A, VEGFD, CD93, TPRG1L, RAB27B, NLRP3, VAMP1, SCCPDH, SLC11A1, CLTB, ARSA, SPAM1, DERA, LGALS3BP, SYN2, HPSE, HCRT, SERPINB3, ARMC8, SERPINB12, FER1L5, NBEAL2, STOM,
KNG1, ENPP4, GSN, ITGB3, CALR, CHIT1, RAB18, STX2, ITPR3, TMED2, CNN2, ARL8A, MTMR2, MCTP2, PIGR, STX4, PHACTR2, MYH9, KLK9, ITIH3, CD58, SIGLEC14, KLK2, GPR84, DYSF,
CAP1, IL4I1, TOM1, RAB7A, ZPBP2, CSNK2B, LPCAT1, COPS5, IGF1, MVP, CDA, ITIH4, CMA1, UNC13C, DEFA4, EXOC3, LTA4H, SERPINE2, BAIAP3, ANXA13, CHGA, TOLLIP, GOLGA7, ATP2B1, ALDOC,
ANXA2, LAIR1, PFKL, NLRP5, RAB40C, CLCN3, KIF1B, TMSB4X, TMT1A, SFTPA1, SERPINF2, LACRT, ATAD3B, PGAP1, KCMF1, SIRPA, NKD2, SPACA7, CD59, PLAC8, CLCN5, DYNLT4, SLC18B1, CFAP119, IQGAP1,
ELANE, TSPAN14, CD109, MMP9, LRG1, TLR2, VTI1B, UNC13A, SYT7, SPINK5, IZUMO1, DEFA5, SLC30A8, THBS1, TCN1, ICA1, VNN1, SRP14, CATSPER4, HSPA6, CPA4, TRIM36, MCTP1, PPIA, ASAH1,
DENND4C, VAMP8, PRRT2, FRMPD3, PADI6, CTSG, PKM, MS4A3, FOLR3, VWF, GHRL, PDAP1, ROCK1, LHFPL2, MYOF, EEF1A1, ECM1, KLK11, CTSZ, EGFL7, TIMP3, SERPINA5, B4GALT1, NHLRC3, ARHGAP45,
COMMD3, PAFAH1B2, DSG1, GDI2, RAB31, CABS1, DEFA3, PRSS2, QPCT, VPS35L, ALDH3B1, ZPBP, SYT4, RAB40A, HSPA8, DGAT1, LTF, DYNLL1, SPAG17, PRCP, B2M, SYP, PSMB7, CYFIP1, PRTN3,
CDC37L1, SLCO4C1, CTSA, KLK13, PTGES2, TMEM190, PSMD3, SNAP91, GLB1, DEFA1, TMED7-TICAM2, STXBP2, RAB3D, ACAA1, AGPAT2, KNL1, CYB5R3, GCA, DLC1, PLG, ACTN1, DYNC1H1, DBNL, LAMTOR1, FBF1,
SFTPA2, MOSPD2, NDUFC2, CEACAM21, RAB13, SLC4A8, PSMD11, TBC1D10C, RAB5A, STON2, NPY, CDC50A, LOC124905743, LY6G6F, RAB5C, SLC15A4, ACRBP, AMPD3, ADA2, SLC6A5, NTF4, FAF2, QSOX1, CA4, ABCA13,
PSMD6, AZU1, SLC35F1, RAB5B, ACRV1, BRSK1, SEPTIN2, MAGT1, CAPN1, MYRIP, GPRIN1, DOK3, CPNE3, S100A8, HEXA, LCN2, TCIRG1, LYZL4, TMX3, CFP, MCEMP1, KLK8, DNAJC5, PRSS57, RAB4A,
STX11, DNASE1L1, SPRR2B, TMEM184A, TMEM163, SYT15, PDYN, LILRA6, RAB3IL1, VAMP2, IST1, GMFG, ATP6V1G1, VAPA, TMPRSS12, CRHBP, SLC6A17, DMXL2, RAP2B, ACP3, PSMD7, RAB37, SNAP29, CXCR2, ITGAX,
PYCARD, SNAP25, RAB43, RETN, PPY, ECE1, CD55, HOOK3, RAB8B, APLP2, TUBB, ANXA3, TOR4A, SPESP1, SYTL5, RAB40AL, BPIFA2, GLIPR1, SLC17A7, DOCK2, CXCL1, LILRB2, DEFA1B, DNAJC3, ACTN2,
ASTL, TCP11X2, CD300A, SYNGR3, CLEC3B, SYNGR1, SLC30A2, FGR, NRAS, KRT1, CTSW, A1BG, RAB4B, STXBP3, MYCBP2, SVIP, AP1M1, RAB10, CST3, C3AR1, RAB3B, SEPTIN14, MMP28, RNF112, SLC27A2,
COMMD9, SYN1, PCSK1, ITGAM, FGA, GYG1, KLK1, GRN, NDUFA2, APOOL, SYT1, GLYAT, PTPRN2, C3, GAA, RAB44, BPI, ACTR2, MNDA, SCG5, SPAG6, SFTPC, SLC6A9, CRISP3, WFS1,
MANBA, CLEC4D, PCSK4, CBARP, SPARC, HYAL3, MGST1, XRCC6, RPH3A, NFASC, LGALS3, CAND1, HSP90AA1, PSMC2, TMEM179B, SYT17, SNCAIP, NCKAP1L, SYTL1, IZUMO3, CSTB, DPEP3, NFKB1, RNASE3, FCER1G,
TMED10, CYBB, CHGB, ARHGAP9, COPS4, CALML5, AGL, CHRNB4, NTF3, TTR, TIMP1, SIGLEC9, PA2G4, CTSH, HVCN1, SNAP23, ENKUR, SYT12, NAPRT, HBB, PSMD1, TEKT3, FGL2, SYT8, STBD1,
ABCA12, HEBP2, FGB, SERPINA1, EBAG9, BST2, GSTP1, CLEC4C, CRACR2A, SEPTIN4, MAGED2, SVOP, ACR, GTPBP2, IQCF1, SPACA4, ILF2, GALNS, TEX264, SYN3, SPTAN1, SLC2A5, RAB11FIP5, ARPC5, PGRMC1,
S100A11, ORM1, GHDC, ATP8B4, ATG7, SELL, TYROBP, SYNDIG1, HGSNAT, SLC18A2, GNS, TMEM63B, DNAJC13, NHLRC2, RNASET2, ITM2C, EXOC3L1, SIRPB1, TMEM63A, PRKCD, APOA1, STK10, A2M, TRPM2, SCAMP1,
KLK15, SERPINB1, STING1, SLC18A1, PTPRN, SYNPR, PLA2G10, KLKB1, HMOX2, RAB2B, TRAPPC1, TOR1A, ALOX5, SPACA5B, ACLY, ADGRE3, TGFB3, MAPK1, UNC13D, SEPTIN1, ALAD, SLC48A1, NCSTN, RHOG, ABCA3,
KLK10, ABCC4, CD177, MMP8, SCG2, PSMA5, KCNAB2, BIN1, DDX3X, INS, CTSD, GZMK, ACTL9, PTPRC, FTL, PSMB1, ITPR2, ADAM10, FGG, PRDX5, CFAP65, DEGS1, BRCA2, TUBB4B, PTPRS,
NFAM1, SPACA3, DDOST, CYB561, CCT2, HSPD1, PSMD2, GALP, STX12, STX3, CCDC62, FAM3C, RAP2C, CLEC5A, CUZD1, KLK12, ITGAV, SPACA1, RAB24, SEPTIN5, IRAG2, GGH, SERPINA3, PGLYRP1, IMPDH2,
PTPN6, RAP1A, PTPRB, TMEM230, CKAP4, TMC6, RNASE1, SIGLEC5, RCAN1, HEXB, RAB8A, HSPA1A, CT55, PGAM4, ATP6V0A1, SRGN, SYT3, IGF2, ITGB2, CD47, FPR2, TRH, SV2B, ATP8A1, APAF1,
KIF1A, FRK, MMRN1, ERP44, SLPI, CD9, AGA, P2RX1, DKKL1, OLFM4, TMBIM1, ACTL7A, PLAU, LYZL6, SV2A, SLC30A3, HLA-B, COTL1, PDGFA, STX6, TINAGL1, STK11IP, KLK5, TARM1, ANXA11,
GUSB, ADAM8, KLK6, CD36, FCGR2A, LAMP3, PSEN1, STX1A, ANPEP, CANT1, TEX101, CYLC1, S100A7, SYT13, SERPINB10, RNASE2, KRTDAP, TNFAIP6, DIAPH1, FN1, TCP11, SPRR2A, VAMP7, SPX, GP2,
ORMDL3, GIPC1, PICALM, PCDH7, APEH, FCN1, CARTPT, SYT9, CYB5R1, ITGAL, RAB9B, MMP12, PTPRJ, PTAFR, APOH, BDNF, GCG, YPEL5, S100A9, DPP7, SYT6, PPFIA3, UNC13B, GAS6, LRGUK,
VPS13B, NAPSA, APP, TXNDC5, OSTF1, CMTM6, IMPDH1, UBR4, BSN, OTOF, SGPP2, CXADR, VEGFC, DSN1, TRAPPC4, SPACA5, SLC2A4, BICD1, PDXK, SCNN1A, NPC2, SPACA9, FABP5, PGM1, C5AR1,
FCAR, CATSPER3, CHI3L1, GABRA2, ATP11A, RAB27A, LAMP2, HMGB1, PYGB, VPS33B, APOLD1, FLG2, SLC2A3, DYNLT1, EGF, HPS4, PSMD13, MGAM, FTH1, TIMP2, LAMTOR2, ADGRE5, SYTL3, LGI3, SV2C,
GNPDA1, F5, STXBP1, DSPP, PIKFYVE, SYNGR2, TGFB1, CLN3, PATE4, COPB1, BORCS5, STX7, PRKCSH, STX19, CR1, SLC35D3, ADGRG3, SPATA1, OSBP2, MYO5A, DBH, SOS1, IDH1, DOC2A, POMC,
CYBA, CTSB, PLAUR, CD53, VDAC2, ISLR, CEACAM1, SLC32A1, RAB26, ATP6V1D, DMBT1, PLPPR3, F8, RAB3IP, PLEKHO2, SERPINE1, SYPL2, MLEC, TGFB2, SLC5A7, CXCR1, SYNGR4, HLA-C, STON1, MROH2B,
PKP1, GM2A, PRDX4, AIFM2, CD68, RAB12, SYTL4, AP2A2, CLEC12A, CREG1, HUWE1, NIT2, CCDC136, HILPDA, S100A12, PECAM1, ACTN4, GSDMD, CTSC, CAB39, ITGA2B, TMEM95, PICK1, FUCA1, SNAPIN,
ATP6V0C, BIN2, LRRC7, MAPK14, EEF2, CDK13, CEP290, IFT20, VPS13A, CYSTM1, GHRHR, S100P, RAB40B, EPX, LLGL1, LY6K, ATP6V1A, SERPINB6, PPT1, PF4, AOC1, SERPING1, NAT8, STX10, CRISPLD2,
SLC35G2, APBA1, PDGFB, FAM220A, OLR1, CD33, VEGFB, CLU, TREML1, SLC9A8, VCL, DTNBP1, LAMTOR3, FAM170B, PSMA2, PRKCA, C1QTNF1, ANKRD44, SPINK2, RAP1B, DYNC1LI1, PRSS55
